TAF5L
Homo sapiens, Harmonizome dataset Pathway Commons Protein-Protein Interactions

TAF5-like RNA polymerase II, p300/CBP-associated factor (PCAF)-associated factor, 65kDa. The product of this gene belongs to the WD-repeat TAF5 family of proteins. This gene encodes a protein that is a component of the PCAF histone acetylase complex. The PCAF histone acetylase complex, which is composed of more than 20 polypeptides some of which are TAFs, is required for myogenic transcription and differentiation. TAFs may participate in basal transcription, serve as coactivators, function in promoter recognition or modify general transcription factors to facilitate complex assembly and transcription initiation. The encoded protein is structurally similar to one of the histone-like TAFs, TAF5. Alternatively spliced transcript variants encoding different isoforms have been identified for this gene. [provided by RefSeq, Jul 2008] (NCBI Entrez Gene Database, 27097)

Link: http://www.ncbi.nlm.nih.gov/gene/27097
Set type: interacting protein
Association: protein-protein associations from low-throughput or high-throughput protein-protein interaction data
Measurement: association by data aggregation

Genes (545):
SF3B2, TAF6L, EFTUD2, SUPT7L, BCLAF1, KANSL1, ATXN7L3B, DDX42, SNX2, GATAD2A, ELAVL1, HDAC1, MAGEE2, PFKM, ACTR1A, EIF3I, MPP2, VPS51, MELK, SMC4, FANCD2, SUPT20H, TNFAIP2, DDX17, IQGAP1,
BUB1B, DIAPH1, COPS5, EXOC7, MVP, CDC5L, HUWE1, FASN, HSP90AB1, STAG2, SCAF8, RPL13, TADA1, CLASP1, NPM1, RFC5, USO1, CNOT10, RBM4, SNRPD3, MAX, PFKP, TAF6, PRKDC, CNOT12,
EWSR1, RNF17, MYC, TLN2, WRNIP1, RBBP7, LAS1L, DOCK8, EHD1, RIF1, HNRNPM, BRD7, SMARCC1, TCP1, TAF12, LRRC40, ARFIP1, HBS1L, RAD50, HSP90B1, STAT3, VPS33A, DDX39A, PRPF19, SMC3,
KAT2B, HDLBP, MYH9, TUBA1C, CCT6A, NUDT21, THRAP3, PLRG1, LENG9, BAZ1A, DEPDC7, PSMD13, TRMT1L, SRSF4, CDC73, SYMPK, DDX6, TIAL1, EIF3G, CHD1L, CDKN2AIP, UBA5, AHNAK, TRUB1, ARHGEF2,
ELF2, PRCC, SPTAN1, RFX5, EHMT1, RNF32-DT, ARHGEF1, TRIM21, POLD1, PRP4K, SF3B3, PHGDH, INTS3, UBE2S, RANGAP1, PRPF8, CDC27, NUP155, KIF11, GMPS, PCNT, KIF2C, CARD10, HSPA12A, SMCHD1,
U2SURP, ARGLU1, DDX3X, CDC20, EXOC5, RPLP0, SMC1A, TUBGCP4, SPTBN1, LMNA, SNRNP40, HSP90AA1, KHDRBS1, RFC3, RPS13, XRN2, IPO7, ACTL6A, SMC2, ARID1A, NUDC, ETF1, PICALM, SRSF1, DCTN2,
HSPA5, BRD4, SF3A2, TAF4, NSF, ARCN1, POFUT2, MTREX, TRRAP, ANLN, NDC80, BZW1, ACTB, SF3A3, SNRPD1, DDX19B, SNRNP70, CCT3, SRP54, PNN, RCOR1, NAT10, HSPA6, TUBB, CTNND1,
YEATS4, INTS1, GNB3, PSMC5, RALY, STAB1, PTBP2, SMARCC2, SRSF7, SCRIB, SNX12, NFKB2, COPB1, PSMD1, PLEC, GTPBP1, GTF3C5, GEMIN4, TMPO, SFPQ, GOLGB1, ENY2, RFC2, SMARCE1, YWHAE,
RPL22, IPO9, TSG101, ANXA7, NF1, EIF5B, SENP3, UBL4A, RACGAP1, HELLS, TUBG1, FUS, PPP2R1A, CCT2, EHD4, INTS8, H3C15, SSUH2, SCYL2, CHERP, CCT8, FHOD1, ORC3, LIMS1, RBM39,
FAF1, BCAS2, EIF4A2, YLPM1, RBM17, U2AF1, PDLIM7, PSMC2, SNRPA1, DSP, SGF29, POLR3D, TPR, BRD8, CSE1L, ACTR2, TUBGCP3, CDC16, SEC23A, RBMX, ZNF638, SNAPC4, FEN1, TPX2, CEBPE,
HNRNPK, MATR3, GNAS, SRP68, GCN1, CLINT1, TNPO1, LRWD1, PARVB, ZBTB7C, UNC45A, PKN2, EIF3B, DNM2, AFG2A, PRPF6, NSUN5, EPS8L2, USP10, EIF2B4, DYNC1LI2, DMAP1, MED12, DIDO1, RBM45,
VPS33B, TARDBP, CKAP5, SUGT1, SHC1, RPS6KB2, DNM1L, HSPA8, ITPK1, DDB1, MSH2, TUBB4B, IPO5, MACF1, GSDME, COPG1, SNRPA, TANC2, HECW2, CPSF3, SUMO1, ERCC1, PSMD12, NIBAN2, EPB41L3,
CHD8, HAUS7, HSPB1, UPF1, RANBP2, TADA2B, PREPL, SNRPE, TLN1, MAP2K4, FERMT1, BUB1, NCAPH, ADNP, VIM, HNRNPF, MAP2K7, KAT2A, EEF1A1, CAPG, TTR, XPO5, VPS36, RBBP5, RAVER1,
PSMC3, ENAH, MYO15B, DRG1, UBE2N, EIF2S3, CAPZA1, ECT2, H3C2, MDN1, TBL1XR1, PPM1D, CSTF3, RUVBL1, SEPTIN9, PSMD11, ILF2, NIPBL, PTBP3, PCBP2, WDR18, CNOT1, SIRT1, COPB2, SEC24C,
MED12L, SMARCB1, RAD18, BID, NBN, RPL31, HSPD1, BUB3, CPSF2, PELO, STK24, NUF2, SFI1, U2AF2, THAP1, USP39, DDX39B, SHROOM3, ANXA11, NCOR1, ATXN7L3, RPS6KA4, EXOC2, TRIP13, PAK4,
USP27X, EIF4A1, PSMC4, ABCF1, DTYMK, GEMIN6, COPA, TRIM28, HLTF, SETX, TRAP1, NELFB, WDR33, SF3B1, PSMC6, NACC1, DDX41, PPFIA1, TAF5, TSC22D1, RFX1, KIF21A, SMARCA5, GTF3C2, HIP1R,
SMARCAD1, ABCF3, TAF10, SNW1, LSM11, RUVBL2, PTBP1, CUL1, UPF2, DDX47, MSH6, CDKN1A, GULP1, SRRM1, SPEN, NCAPD2, PSMD3, SART1, ERCC6L, DNAJA1, NRG1, PPP1CA, KIF7, MTA2, DOCK5,
RPL24, GTF2I, AP1B1, SUPT3H, TP53, BTAF1, FANCI, CNOT3, USP24, KPNB1, CWC15, PARVA, POLR1C, KPNA2, SIN3A, SUPT16H, MARK2, HDAC2, TADA2A, MTA3, PUM1, GPS2, SREK1, PSMD2, EIF4G2,
ATXN7L2, PARP1, DYNC1H1, RXRB, AASDHPPT, UBN1, BRD2, SF3A1, ANAPC7, SNRNP200, LRRC1, EPPK1, SEH1L, EXOSC10, RBBP4, DDX19A, TUBA4A, TAF9, ANAPC1, HIC2, NONO, PLK1, UCHL5, RTCB, HIRA,
LMO7, TADA3, DEDD, KIF4A, UBC, MAP7, ROCK2, TAF15, CTNNA1, ATXN7, EDC4, EIF4A3, AURKB, ANAPC2, UMPS, MYBBP1A, POLR3E, TUBGCP2, HNRNPC, PSTPIP2, INTS6, NUP93, NUP107, CCT4, MED16,
ORC2, ZC3HC1, ELP1, OXSR1, CCT7, TWF1, DYNC1LI1, RFC4, SND1, CPSF7, MED4, CCT5, TMOD3, ERAL1, MAD1L1, GAPDH, TAF2, SRP72, CHEK1, AKAP8, PRPF3, RNF130, DDX5, EIF2D, SMARCD1,
H2AX, KDM1A, KLHL23, COPG2, CCNB1, EXOC4, USP22, PCBP1, MRE11, PSMC1, HNRNPU, ETV6, SMN2, CDK9, KNL1, UBE2M, HNRNPA2B1, CDC23, RBM7, HNRNPH1
